Organism: Homo sapiens
Source: Enrichr library GeDiPNet 2023
Set type: genes associated with a disease
Resource: http://gedipnet.bicnirrh.res.in/

Genes (43):
- A4GALT (alpha 1,4-galactosyltransferase (P1PK blood group))
- ABL1 (ABL proto-oncogene 1, non-receptor tyrosine kinase)
- AFF1 (ALF transcription elongation factor 1)
- ARID1A (AT-rich interaction domain 1A)
- AUTS2 (activator of transcription and developmental regulator AUTS2)
- BAX (BCL2 associated X, apoptosis regulator)
- BBC3 (BCL2 binding component 3)
- BCR (BCR activator of RhoGEF and GTPase)
- CASP10 (caspase 10)
- CCT6B (chaperonin containing TCP1 subunit 6B)
- CDKN2A (cyclin dependent kinase inhibitor 2A)
- ETV6 (ETS variant transcription factor 6)
- FAS (Fas cell surface death receptor)
- FASLG (Fas ligand)
- FLT3 (fms related receptor tyrosine kinase 3)
- FOXP1 (forkhead box P1)
- FTCD (formimidoyltransferase cyclodeaminase)
- GATA3 (GATA binding protein 3)
- GNA13 (G protein subunit alpha 13)
- HLA-C (major histocompatibility complex, class I, C)
- HLF (HLF transcription factor, PAR bZIP family member)
- HSBP1P2 (heat shock factor binding protein 1 pseudogene 2)
- IGH (immunoglobulin heavy locus)
- IKZF1 (IKAROS family zinc finger 1)
- KMT2A (lysine methyltransferase 2A)
- MYC (MYC proto-oncogene, bHLH transcription factor)
- PAX5 (paired box 5)
- PBX1 (PBX homeobox 1)
- PC (pyruvate carboxylase)
- PDGFRA (platelet derived growth factor receptor alpha)
- PIK3R1 (phosphoinositide-3-kinase regulatory subunit 1)
- PIP4K2A (phosphatidylinositol-5-phosphate 4-kinase type 2 alpha)
- PMS2 (PMS1 homolog 2, mismatch repair system component)
- PRKCD (protein kinase C delta)
- RASGRP1 (RAS guanyl releasing protein 1)
- RET (ret proto-oncogene)
- RHOA (ras homolog family member A)
- RHOH (ras homolog family member H)
- RUNX1 (RUNX family transcription factor 1)
- SALL3 (spalt like transcription factor 3)
- SMARCA4 (SWI/SNF related BAF chromatin remodeling complex subunit ATPase 4)
- TCF3 (transcription factor 3)
- TP53 (tumor protein p53)

Set: Burkitt`s Lymphoma
